telomerase catalytic core complex
Saccharomyces cerevisiae S288C, Gene Ontology annotations

The minimal catalytic core of telomerase is a ribonucleoprotein complex composed of a catalytic reverse transcriptase subunit and an RNA subunit that provides the template for telomeric DNA addition.

Identifier: GO:0000333
Parent terms: is a telomerase holoenzyme complex; is a transferase complex, transferring phosphorus-containing groups
Aspect: cellular component
Evidence codes: IBA biological aspect of ancestor; IDA direct assay

Genes annotated directly (2):
- EST2 (telomerase reverse transcriptase): part of, IDA PMID:15813705; IBA
- TLC1 (ncRNA): part of, IDA PMID:15813705
